Organism: Mus musculus
Source: Enrichr library MGI Mammalian Phenotype Level 4 2024
Set type: genes associated with a phenotype
Resource: http://www.informatics.jax.org/

Genes (12):
Enox1, Esrra, Cldn19, Cldn12, Drc11, Elmod1, Ermp1, Gjd3, Cyp4b1, Sorbs2, Sycp3, Ano6

Set: Shortened PQ Interval MP:0011954
